# positive regulation of phosphatidylinositol 3-kinase/protein kinase B signal transduction

Organism: Dictyostelium discoideum
Source: Gene Ontology annotations
Aspect: biological process
Evidence codes: IEA electronic annotation; IGI genetic interaction; IMP mutant phenotype

Any process that activates or increases the frequency, rate or extent of phosphatidylinositol 3-kinase/protein kinase B signal transduction.

Genes annotated directly (13):
- rasG (Ras GTPase): acts upstream of or within, IGI with rasC PMID:16885420; IMP PMID:16885420; IGI with rasC PMID:18180289 | involved in, IMP (part of response to cAMP) PMID:15534002
- glkA (GSK family protein kinase): acts upstream of, IMP PMID:29355521
- pdkA (PDK1 family protein kinase): involved in, IMP PMID:20075071; IEA
- pdkB (PDK1 family protein kinase): involved in, IGI with pdkA PMID:20075071; IEA
- gskA (GSK family protein kinase): involved in, IMP PMID:23135995
- lst8 (WD40 repeat-containing protein): involved in, IMP PMID:16079174; IEA
- pikB (phosphatidylinositol-4,5-diphosphate 3-kinase): involved in, IGI with pikA PMID:11389841
- piaA (cytosolic regulator of adenylate cyclase): involved in, IMP PMID:16079174; IMP PMID:18635356; IMP PMID:21169559
- rasC (Ras GTPase): acts upstream of or within, IMP PMID:11500376; IGI with rasG PMID:16885420; IMP PMID:16885420; IGI with rasG PMID:18180289; 1 more
- pikA (phosphatidylinositol-4,5-diphosphate 3-kinase): involved in, IGI with pikB PMID:11389841
- gefB (Ras guanine nucleotide exchange factor): acts upstream of or within, IMP PMID:11500376 | involved in, IEA
- gefA (Ras guanine nucleotide exchange factor): acts upstream of or within, IMP PMID:11500376 | involved in, IEA
- racE (Rho GTPase): involved in, IMP (has input pkbA; has input pkgB; part of response to cAMP) PMID:31263268

Identifier: GO:0051897
Synonyms: positive regulation of phosphatidylinositol 3-kinase signaling/protein kinase B signal transduction; positive regulation of PI3K-PKB/Akt pathway; positive regulation of PI3K/Akt signal transduction; positive regulation of PI3K/PKB signal transduction
Parent terms: is a regulation of phosphatidylinositol 3-kinase/protein kinase B signal transduction; is a positive regulation of intracellular signal transduction
Regulates: positively regulates phosphatidylinositol 3-kinase/protein kinase B signal transduction
